DAPP1
Homo sapiens, miEAA, NPInter mature

microRNAs (12):
hsa-miR-106a-3p hsa-miR-106b-3p hsa-miR-19b-1-5p hsa-miR-22-3p hsa-miR-3139 hsa-miR-374c-5p hsa-miR-382-5p hsa-miR-409-5p hsa-miR-490-3p hsa-miR-494-3p hsa-miR-495-3p hsa-miR-892c-3p
